Cell type: Isthmal progenitor cell, Gastric gland
Species: Mus musculus
Database: CellMarker 2.0
Papers: Chief cell plasticity is the origin of metaplasia following acute injury in the stomach mucosa. Gut 2021 (PMID 34497145)
Tissue: Gastric gland
Condition: normal

Marker genes (1):
- Mki67 (antigen identified by monoclonal antibody Ki 67): reported as Ki67; experiment (PMID 34497145)
